Organism: Rattus norvegicus
Source: miEAA, GO Annotations indirect mature

microRNAs (2):
rno-miR-199a-5p, rno-miR-30e-5p

microRNA set: positive regulation of cation channel activity (GO:2001259)
